Organism: Homo sapiens
Source: miEAA, GO Annotations indirect mature

microRNAs (185):
hsa-miR-4524b-3p, hsa-miR-4472, hsa-miR-7847-3p, hsa-miR-520h, hsa-miR-218-5p, hsa-miR-335-5p, hsa-miR-30c-5p, hsa-miR-766-3p, hsa-miR-4738-3p, hsa-miR-200c-3p, hsa-let-7c-5p, hsa-miR-7162-3p, hsa-miR-129-5p, hsa-miR-4669, hsa-miR-6891-5p, hsa-miR-26b-5p, hsa-miR-374a-5p, hsa-miR-1277-5p, hsa-miR-6832-3p, hsa-miR-510-3p, hsa-miR-4447, hsa-miR-27b-3p, hsa-miR-4433b-3p, hsa-miR-4252, hsa-miR-29a-5p,
hsa-miR-339-5p, hsa-miR-1276, hsa-miR-6500-5p, hsa-miR-34a-5p, hsa-miR-197-3p, hsa-miR-4465, hsa-miR-124-3p, hsa-miR-6795-5p, hsa-miR-6749-3p, hsa-miR-138-5p, hsa-miR-6874-5p, hsa-miR-1247-3p, hsa-miR-3657, hsa-miR-4282, hsa-miR-27a-3p, hsa-miR-155-5p, hsa-miR-146a-3p, hsa-miR-5006-3p, hsa-let-7a-5p, hsa-miR-193b-3p, hsa-miR-92a-3p, hsa-miR-30a-3p, hsa-miR-6746-5p, hsa-miR-6516-5p, hsa-miR-1297,
hsa-miR-7703, hsa-miR-25-3p, hsa-miR-26a-5p, hsa-miR-4297, hsa-miR-5009-3p, hsa-miR-320a-3p, hsa-miR-204-5p, hsa-miR-4766-3p, hsa-miR-328-5p, hsa-miR-574-5p, hsa-miR-103a-2-5p, hsa-miR-10b-5p, hsa-miR-6884-5p, hsa-miR-665, hsa-miR-3689d, hsa-miR-215-5p, hsa-miR-3606-3p, hsa-miR-23b-3p, hsa-miR-200b-3p, hsa-miR-6888-5p, hsa-miR-125b-5p, hsa-let-7b-5p, hsa-miR-6841-5p, hsa-miR-149-5p, hsa-miR-4795-5p,
hsa-miR-192-5p, hsa-miR-1226-3p, hsa-miR-181a-5p, hsa-miR-130b-5p, hsa-miR-607, hsa-miR-3909, hsa-miR-424-5p, hsa-miR-629-5p, hsa-miR-488-3p, hsa-miR-181b-5p, hsa-miR-4500, hsa-miR-664a-3p, hsa-miR-595, hsa-miR-6839-3p, hsa-miR-4458, hsa-miR-6736-3p, hsa-miR-7109-5p, hsa-miR-3940-5p, hsa-miR-7702, hsa-miR-3973, hsa-miR-140-5p, hsa-miR-6835-5p, hsa-miR-20b-5p, hsa-miR-4753-3p, hsa-miR-4773,
hsa-miR-16-5p, hsa-miR-6807-5p, hsa-let-7i-5p, hsa-miR-8057, hsa-miR-377-5p, hsa-miR-4633-3p, hsa-miR-515-3p, hsa-miR-520g-3p, hsa-miR-6885-5p, hsa-miR-4507, hsa-miR-1305, hsa-miR-4428, hsa-miR-6885-3p, hsa-miR-3622b-5p, hsa-miR-5693, hsa-miR-182-5p, hsa-miR-6086, hsa-miR-569, hsa-miR-6845-3p, hsa-miR-615-3p, hsa-miR-4758-5p, hsa-miR-4793-3p, hsa-miR-623, hsa-miR-194-5p, hsa-miR-130b-3p,
hsa-miR-6771-5p, hsa-miR-499b-5p, hsa-miR-20a-5p, hsa-miR-6867-5p, hsa-miR-498-5p, hsa-miR-652-3p, hsa-miR-4738-5p, hsa-miR-630, hsa-miR-583, hsa-miR-5587-3p, hsa-miR-202-3p, hsa-miR-4755-5p, hsa-miR-6809-3p, hsa-miR-4481, hsa-miR-6090, hsa-miR-4311, hsa-miR-150-5p, hsa-miR-296-3p, hsa-let-7f-5p, hsa-let-7g-5p, hsa-miR-98-5p, hsa-miR-6887-5p, hsa-miR-455-3p, hsa-miR-6507-3p, hsa-miR-331-3p,
hsa-miR-6499-3p, hsa-let-7d-5p, hsa-miR-6755-5p, hsa-miR-6747-3p, hsa-miR-3173-3p, hsa-miR-744-5p, hsa-miR-574-3p, hsa-miR-6822-3p, hsa-miR-6818-5p, hsa-miR-181d-5p, hsa-miR-130a-3p, hsa-miR-4745-5p, hsa-miR-485-5p, hsa-miR-1238-5p, hsa-miR-429, hsa-miR-3928-3p, hsa-miR-1-3p, hsa-miR-10a-5p, hsa-miR-3149, hsa-miR-9-5p, hsa-miR-211-5p, hsa-miR-1296-3p, hsa-miR-193a-5p, hsa-miR-6852-3p, hsa-miR-4494,
hsa-miR-7113-3p, hsa-miR-4766-5p, hsa-miR-555, hsa-miR-5581-5p, hsa-miR-21-5p, hsa-miR-5197-5p, hsa-miR-6851-5p, hsa-let-7e-5p, hsa-miR-186-3p, hsa-miR-760

microRNA set: STAT family protein binding (GO:0097677)
